glycogen storage disease VI
Danio rerio, Alliance of Genome Resources disease annotations

A glycogen storage disease characterized by enlargement of the liver, moderately low blood sugar, elevated levels of acetone and other ketone bodies in the blood and moderate growth retardation.

Identifier: DOID:2754
Synonyms: glycogenosis 6; Glycogenosis Type VI; glycogenosis VI; Glycogen storage disease 6; glycogen storage disease type VI; GSD6
Parent terms: is a autosomal recessive disease; is a glycogen storage disease; is a liver disease
Evidence codes: IEA electronic annotation

Associated genes (1):
- pygl (phosphorylase, glycogen, liver): implicated via orthology, IEA based on PYGL (Hsa), Pygl (Mmu), Pygl (Rno)
